Organism: Drosophila melanogaster
Source: Gene Ontology annotations
Aspect: biological process
Evidence codes: IMP mutant phenotype

Genes annotated directly (3):
- Ama (Amalgam): involved in, IMP PMID:32878945
- htl (heartless): involved in, IMP PMID:28674010
- ths (thisbe): involved in, IMP PMID:28674010

GO term: positive regulation of glial cell migration
Any process that activates or increases the frequency, rate or extent of glial cell migration.
Identifier: GO:1903977
Synonyms: positive regulation of glia cell migration; up regulation of glia cell migration; up regulation of glial cell migration; up-regulation of glia cell migration; up-regulation of glial cell migration; upregulation of glia cell migration
Parent terms: is a positive regulation of cell migration; is a regulation of glial cell migration
Regulates: positively regulates glial cell migration
